Common Cold
Homo sapiens, DisGeNET, all sources

UMLS: C0009443
Class: Disease or Syndrome

Score below 0.1, mostly text-mined (24):
SARS1, SARS2, COPD, HGF, LDLR, AQP4, CTLA4, GCG, ICAM1, IL6, IL13, CXCL10, MYCN, NOS2, SLC26A4, SERPINA1, SELP, ABCB6, PLAAT3, DUSP10, SLC17A5, IFIH1, P2RY12, NANOS2
